Organism: Rattus norvegicus
Source: Gene Ontology annotations
Aspect: biological process
Evidence codes: ISO sequence orthology

Genes annotated directly (1):
- Carmil2 (capping protein regulator and myosin 1 linker 2): involved in, ISO

Further genes annotated to more specific terms (24):
Camsap3, Cdc42, Fat1, Foxf1, Foxj1, Fscn1, Ift20, Lama1, Map1b, Msn, Myo9a, Nherf1, Ophn1, Patj, Prkci, Ptk7, Rhoa, Scrib, Sh3bp1, Spag6l, Syne4, Tcf15, Ttc8, Wnt5a

GO term: establishment or maintenance of monopolar cell polarity
Any cellular process that results in the specification, formation or maintenance of monopolar intracellular organization or cell growth patterns. Monopolar cell organization is directional organization along an axis.
Identifier: GO:0061339
Parent terms: is a establishment or maintenance of cell polarity
Child terms with annotated genes: establishment of monopolar cell polarity (24)
